alveolar sac
Homo sapiens, Harmonizome dataset TISSUES Text-mining Tissue Protein Expression Evidence Scores

Each large alveolar sac is like a grape cluster which contains ten or more alveoli. (BRENDA Tissue and Enzyme Source Ontology, BTO_0000061)

Set type: tissue
Association: protein-tissue associations from automated text-mining of biomedical literature
Measurement: association by text-mining

Genes (799):
SFTPC, SFTPB, PROS2P, SFTPD, FGF7, ABCA3, AQP5, NKX2-1, SCGB1A1, ALB, TNF, TMEM54, FN1, TGFB1, MUC1, SOD2, CXCL8, CSN2, IL1B, CASP3, CAT, ICAM1, DNAH8, NAPSA, LPCAT3,
DNTT, SFTPA2, PCNA, CLDN18, CCL2, AGER, CDH1, MMP9, ELN, SFTPA1, SCNN1A, MMP2, CAV1, ELANE, CSF2, MMP12, MPO, CSN1S1, FGF10, TLR4, IL6, ALPP, SLC34A2, ALPG, TP53,
ALPL, HMOX1, CLDN4, LALBA, PDPN, CCDC59, CLDN3, HPS1, SMAD2, SEC14L3, PTHLH, TSPO, AKT1, BAX, GLB1, INS, SMAD3, CFTR, SCNN1B, FASLG, CD68, CD4, OCLN, PLA2G1B, GPX1,
ACE2, TF, RAB38, CCL3, KRT18, FGF1, TLR2, GPX4, MMP1, CD79A, SERPINE1, SOD3, GPX5, JUN, IGF1, DECR1, NFKBIA, TJP1, TIMP1, GJA1, LPCAT1, CYP1A1, FOXJ1, RELA, STAT5A,
OGG1, ACP3, AKR7A3, VEGFA, STAT3, FOXM1, SERPINA1, PLG, ACE, AQP1, CCL26, LTF, KRT8, CKAP4, ITGAM, EDN1, CPM, AQP3, CXCL5, CDKN1A, CALCA, SCNN1G, AQP4, DDX27, NOS3,
SLPI, GSR, KRT14, PTGS2, LYZ, CCN2, EGFR, FCN1, PRR12, IL1A, CTSH, CHKA, IFNL1, FTH1, CD44, PLAU, CLDN5, CASP9, CD34, LAMB2, CXCL10, ASNS, F3, CCL24, PRLR,
C5AR1, BLOC1S6, FOXA2, PRDX6, TNC, NFE2L2, FTL, ARL14, CXCL2, CYP2B6, PPARG, FLT1, MMP7, HBA2, TGFBR1, VCAM1, HBA1, SFTA3, ADGRF5, RETNLB, CLDN7, GSTA1, GPR162, TNFRSF1A, NEDD4L,
MET, GSTA3, KRT7, GSTA2, IL10, MMP14, CCR2, PI3, SRC, GSTA4, CAV2, CXCL1, TXN, FGF2, SFTA2, HMGB1, CEBPD, GCLC, CCND1, NID1, HRAS, SEBOX, ASPH, ECI1, CASP8,
ESR1, SMAD7, PCLAF, PDGFB, ELF5, GGT1, S100A8, INTS12, THBD, EGR1, ANXA7, TGFBR2, TIMP2, IGFBP2, CYP2E1, ATP11A, LRP2, S100A4, PTGER4, GCSH, SERPINH1, KRT19, HIF1A, HOXB5, FOXA1,
GABRP, NR3C1, TGFB3, GATA6, ZNFX1, TSC2, CTSD, CTSB, AREG, MAPK8, BCL2, GSTCD, FCN3, KRT5, UQCRFS1, CSN3, PRL, MDK, S100A9, DDIT3, WWC2, FGFR2, GPX3, SPAG17, CCL5,
ITGAL, P2RX7, FOXF1, LRRN4, PGR, ADM, MMP3, FLCN, XBP1, PLTP, MAPK14, RLIM, MRC1, P2RX4, KRAS, FCN2, PIGR, BMP4, NPPA, FBLN5, RGMB, TAC1, HSPA4, LAMP3, CTSS,
FOSL1, IVNS1ABP, RBMY1F, NOTCH1, ANXA2, KLC2, NOS1, SHH, PRDX1, CEACAM6, CH25H, LGALS7, CYP20A1, CDON, F2RL1, STAM, GRP, CLDN1, ABCA1, FASN, CBLC, POR, ATP6V1C2, ELMOD2, LGALS3,
SAMD3, ERN1, GUSB, BCL2L1, HP, STK40, CXCR2, RIGI, LAMP2, PRMT2, ACO2, DCN, NOS2, HPR, LTBP3, GAPDH, PDGFRA, GRHL2, RAC3, EDNRA, ACTB, RAC1, TOMM5, ESR2, HTR7,
ADRB2, MYD88, MME, SLC26A9, CCL13, LTBP2, CHD6, CYP1B1, SNAI1, CYP1A2, HTR4, SPP1, CDH2, GZMA, CLUH, ACTG1, LTBP4, TERT, MED27, MTOR, P2RY2, GOT2, MIF, FOXP2, CAMK1G,
CRYZ, C1orf174, TCF4, COL26A1, CCR3, ANXA5, ARL5A, PCYT1B, ABCA12, PLA2G10, PDE4A, IGFBP5, ITGB6, VWF, F8, SLC16A13, BCO2, SLC15A2, XPNPEP1, FTSJ1, ZCCHC7, IGF2, RBMY1J, IL1RN, LOX,
ITGAE, CD163, NPC2, G6PD, ITGA2, HPS4, GNPAT, TGFB2, CCL11, NRAS, FOXP1, LCN2, SMAD4, SULF1, MMP8, ANXA1, PALM2AKAP2, TLR3, NOTCH4, LTBP1, CLPTM1, SLC5A3, RPS21, HBEGF, ERBB2,
TIMP3, KNG1, DMTF1, ATF4, HSD17B11, TFRC, KLHL20, CRELD1, CCL4, ECE1, AAK1, COL1A2, RNASEH2A, CA6, KYAT3, CDIPT, FBN1, ETV4, FGFR4, CXCL9, GJB2, HPS6, AR, PLAGL2, NQO1,
SELP, NOTCH3, ENO2, KCNQ1, ATG9A, ASCL1, DCLK2, MAP2K6, HYAL3, AHR, CALM3, CALM2, APOA1, KDR, CALM1, CARD17P, MMP13, ADAM17, SP1, MPHOSPH9, DDIT4, SLC38A4, DEFB1, STAT6, STAT1,
LAMP1, SMPD1, PODXL, ALK, ERRFI1, IFNA1, PTPN3, EPCAM, SLC16A8, SPRY1, KLC3, GSS, IGFBP3, UPK3B, PML, TLR5, PID1, SLC25A16, SELE, MGAM, CD86, LEP, CSF2RA, PARP1, TJP2,
NPS, SNX5, ANPEP, REL, HDAC9, PGC, MAP3K14, GH1, STX2, EZR, SGK1, PTEN, NGLY1, IRF3, PPIG, PTCH1, NRP1, VCAN, NR1I2, HNF4A, IL5, LRBA, TOMM40, RAB4B, EIF2AK3,
LBX2, MCM8, PRF1, RDX, CADM1, TMPRSS2, NPC1, ECT2, NLRC3, ACKR5, SYP, FSTL1, ZNF354B, UNC13C, FGF9, CD36, PLA2G2A, C1S, CCL17, EPX, SZRD1, ALX4, ZHX2, MERTK, SLC22A17,
SRGAP1, DNMT3B, ADA, PGF, MIXL1, TLR9, VIP, BNIP3L, HMGA2, KYAT1, SNAP23, PDIA5, PLEKHO1, KL, LCLAT1, CRP, THOP1, BEGAIN, HTR6, VCL, BMPR1A, FLOT1, MIB1, WNT3A, PDE6G,
CAPN2, EEA1, HSP90AA1, ERBB4, RAD51AP1, TMEM38A, CTNND1, CRTAC1, PTAFR, HTR1E, CA2, CSHL1, NOP10, MX1, PLIN2, HEBP1, F2R, CCN1, CROT, CHGA, HSD11B2, SPAG16, HSD17B1P1, SRXN1, KRT4,
CTSE, CCR5, CTSK, LRRC38, ULK2, SH3GLB1, ABHD2, SCP2, DOK3, ANXA4, LYNX1, NFE2L3, TMPRSS11D, SCGB3A2, HIF3A, MFAP4, DUOX1, AADAT, EIF3E, S100A3, S100A5, TSC1, DHRS2, NT5C, NHLRC1,
CDC34, NSF, ABO, CNDP1, HSPA4L, ANKK1, PPA2, PDIA6, CLEC1B, GLRX3, GPX2, KAT8, DYRK1A, SREBF1, ANXA8, SLC35A1, SLC4A2, NDST1, QSOX1, NKRF, UBA1, EPM2A, DST, C3orf18, PANK2,
S100A2, GBE1, SCPEP1, SUOX, GLTP, BCS1L, ALDH3A1, HSPD1, S100A1, TICAM2, FKTN, CNGA1, CRYGD, IGF2BP3, VHL, GP2, CAV3, CPVL, FOXF2, NCK2, HACD3, TERF1, HEXB, S100A12, B2M,
VCP, APCS, S100A6, HMOX2, AMACR, UMOD, CUBN, TM4SF1, SETD7, CDS2, MYL9, TGM1, ACRBP, SCN2A, LARS1, G6PC3, FOLH1, SPTLC2, CDSN, ADAMTS13, TTR, P4HB, KLHL17, CTSZ, AHSG,
CCL20, MAPT, SCAP, HUNK, BRS3, DGKZ, CFHR1, ADORA2B, DGKA, NAPA, AP1M2, CTNNAL1, TOB1, KLK3, HSP90B1, SPOCK2, AP2M1, RAB11FIP1, HOXB3, CCL18, IGHV3-30, SLC26A8, UNC13D, ROMO1, CRYAB,
VAMP8, UNC13A, UNC13B, CCL8, RELN, NHP2, NEDD8, PLB1, GLG1, LPO, IL33R, SLC16A5, METAP2, GFAP, DUOXA1, CHUK, DAG1, CLEC7A, LAMA5, GNGT2, GRK2, HLA-DRB1, MMP19, SET, CARM1,
CD74, TNFSF10, FLOT2, FCGRT, PRDX5, KIF5B, LYPD3, SREBF2, MARK4, TRIM72, STING1, SPINT1, DDR2, NBPF1, STYK1, CD46, PARP15, TRIM22, F2RL3, PMP2, MECP2, NFKB2, AP3B1, BGN, KCNK2,
LAMC2, BDH1, MRPL58, SLC20A2, ICOSLG, DSP, NDUFC2, CXCR1, ATP1B1, PSMB9, IRF1, CYP3A43, RHOA, SLCO4C1, PSMB8, PTPRS, IGF1R, DSPP, GSTM4, CASP6, IL22RA2, MGAT5, SLC26A4, FBP1, KREMEN1,
SPTB, CCNB2, PRDM2, PRSS8, ULK1, CHRNB4, NFIB, ESRP1, MBOAT2, XDH, CYP2S1, PCYT1A, MX2, GLRX2, THBS1, ARPC3, FOXN4, CASP10, NTRK2, DDR1, DCLK3, GPRC5A, ILK, MSN
